# Common Migraine

Organism: Homo sapiens
Source: Enrichr library GeDiPNet 2023
Set type: genes associated with a disease
Resource: http://gedipnet.bicnirrh.res.in/

Genes (19):
LINC02109, LRP1, NOTCH3, CSNK1D, MEF2D, TAC1, EDNRA, CALCA, SUGCT, ASTN2, DLG2, WAPL, FHL5, GFRA1, ESR1, RABGAP1L, PHACTR1, TRPM8, TNF
